antigen processing and presentation of peptide antigen
Bos taurus, Gene Ontology annotations

The process in which an antigen-presenting cell expresses peptide antigen in association with an MHC protein complex on its cell surface, including proteolysis and transport steps for the peptide antigen both prior to and following assembly with the MHC protein complex. The peptide antigen is typically, but not always, processed from an endogenous or exogenous protein.

Identifier: GO:0048002
Synonyms: antigen presentation, peptide antigen; peptide antigen processing and presentation
Parent terms: is a antigen processing and presentation
Child terms with annotated genes: antigen processing and presentation of peptide antigen via MHC class Ib (14); antigen processing and presentation of peptide antigen via MHC class I (24); antigen processing and presentation of exogenous peptide antigen (18); antigen processing and presentation of endogenous peptide antigen (19); antigen processing and presentation of peptide antigen via MHC class II (15); peptide antigen assembly with MHC protein complex (14); peptide antigen stabilization (1)
Aspect: biological process
Evidence codes: IEA electronic annotation; ISS sequence or structural similarity

Genes annotated directly (2):
- CTSV (cathepsin V): involved in, ISS
- CTSS (cathepsin S): involved in, IEA

Further genes annotated to more specific terms (38):
A0A3Q1LT19, A0A3Q1NAG4, AZGP1, B2M, BoLA, BOLA-DMB, BOLA-DOA, BOLA-DQA2, BOLA-DQB1, BOLA-DRA, BOLA-DRB2, BOLA-DRB3, CLEC4A, E1BI37, F1MUR8, G3N2K2, G3X7K3, G5E5T5, IDE, IFI30, LGMN, LOC100336795, LOC512672, LOC618733, LOC783508,
MARCHF8, MFSD6, MPEG1, P13752, P13753, PDIA3, PIKFYVE, TAP2, TAPBP, TAPBPL, ULBP13, ULBP17, ULBP21
